# dystonia 25

Organism: Drosophila melanogaster
Source: Alliance of Genome Resources disease annotations
Evidence codes: IEA electronic annotation

A multifocal dystonia that is characterized by cervical, laryngeal and hand-forearm dystonia, and has material basis in autosomal dominant inheritance of heterozygous mutation in the GNAL gene on chromosome 18p11.

Associated genes (1):
- Galphas (G protein alpha subunit s): implicated via orthology, IEA based on GNAL (Hsa)

Identifier: DOID:0090055
Synonyms: DYT25
Parent terms: is a autosomal dominant disease; is a multifocal dystonia
